Transcription factor: Tmem131 (transmembrane protein 131)
Species: Mus musculus
Database: TransmiR v3, ChIP-seq

Level 1: binding at a predicted promoter (26):
mmu-mir-101c mmu-mir-12185 mmu-mir-12187 mmu-mir-12191 mmu-mir-142b mmu-mir-1893 mmu-mir-1931 mmu-mir-1941 mmu-mir-345 mmu-mir-497b mmu-mir-5104b mmu-mir-5113 mmu-mir-5136 mmu-mir-5615-1 mmu-mir-6236 mmu-mir-6376 mmu-mir-688 mmu-mir-6926 mmu-mir-6961 mmu-mir-7038 mmu-mir-704 mmu-mir-7047 mmu-mir-7115 mmu-mir-7216 mmu-mir-7672
mmu-mir-8090

Level 2: binding at a promoter supported by high-throughput data (51):
mmu-let-7g, mmu-mir-1198, mmu-mir-1306, mmu-mir-142a, mmu-mir-181a-1, mmu-mir-181b-1, mmu-mir-186, mmu-mir-1894, mmu-mir-1934, mmu-mir-1949, mmu-mir-1957a, mmu-mir-1982, mmu-mir-21a, mmu-mir-3064, mmu-mir-3066, mmu-mir-3068, mmu-mir-3084-2, mmu-mir-3091, mmu-mir-3098, mmu-mir-33, mmu-mir-3535, mmu-mir-3618, mmu-mir-423, mmu-mir-5114, mmu-mir-5122,
mmu-mir-6418, mmu-mir-6516, mmu-mir-677, mmu-mir-686, mmu-mir-6913, mmu-mir-6949, mmu-mir-6966, mmu-mir-6975, mmu-mir-6984, mmu-mir-7027, mmu-mir-7036a, mmu-mir-7059, mmu-mir-7067, mmu-mir-7069, mmu-mir-7079, mmu-mir-7082, mmu-mir-7089, mmu-mir-7090, mmu-mir-7116, mmu-mir-719, mmu-mir-7650, mmu-mir-7661, mmu-mir-7676-2, mmu-mir-7a-1, mmu-mir-8093,
mmu-mir-8094
